microRNA set: positive regulation of epithelial cell proliferation (GO:0050679)
Species: Homo sapiens
Database: miEAA, GO Annotations indirect mature

microRNAs (803):
hsa-miR-660-3p, hsa-miR-7705, hsa-miR-498-5p, hsa-miR-642a-5p, hsa-miR-92a-3p, hsa-miR-1178-5p, hsa-miR-141-3p, hsa-miR-4797-5p, hsa-miR-10a-3p, hsa-let-7i-5p, hsa-miR-6847-3p, hsa-miR-548ay-5p, hsa-miR-6875-5p, hsa-miR-4639-5p, hsa-miR-302e, hsa-miR-4478, hsa-miR-299-3p, hsa-miR-4691-5p, hsa-miR-548o-3p, hsa-miR-576-5p, hsa-miR-4776-3p, hsa-miR-372-3p, hsa-miR-4495, hsa-miR-5191, hsa-miR-25-3p,
hsa-miR-1252-3p, hsa-miR-6805-5p, hsa-miR-598-5p, hsa-miR-338-5p, hsa-miR-421, hsa-miR-561-3p, hsa-miR-670-5p, hsa-miR-369-3p, hsa-miR-4497, hsa-miR-30a-3p, hsa-miR-208b-5p, hsa-miR-93-5p, hsa-miR-125a-3p, hsa-miR-6775-5p, hsa-miR-4727-5p, hsa-miR-509-5p, hsa-miR-4775, hsa-miR-302a-3p, hsa-miR-2052, hsa-miR-2277-3p, hsa-miR-7158-3p, hsa-miR-502-5p, hsa-miR-548an, hsa-miR-1304-5p, hsa-miR-375-3p,
hsa-miR-7845-5p, hsa-miR-6754-5p, hsa-miR-30d-5p, hsa-miR-190b-5p, hsa-miR-1908-3p, hsa-miR-7977, hsa-miR-4526, hsa-miR-4749-5p, hsa-miR-9-5p, hsa-miR-95-5p, hsa-miR-19b-2-5p, hsa-miR-6505-3p, hsa-miR-2682-5p, hsa-miR-4717-5p, hsa-miR-135b-5p, hsa-miR-4432, hsa-miR-301b-3p, hsa-miR-548y, hsa-miR-4316, hsa-miR-3943, hsa-miR-323a-3p, hsa-miR-1296-3p, hsa-miR-146b-5p, hsa-miR-663a, hsa-miR-4433a-3p,
hsa-miR-4469, hsa-miR-3197, hsa-miR-410-3p, hsa-miR-6809-3p, hsa-miR-20b-5p, hsa-miR-603, hsa-miR-219a-5p, hsa-miR-182-5p, hsa-miR-133a-3p, hsa-miR-371a-3p, hsa-miR-138-2-3p, hsa-miR-200c-3p, hsa-miR-196b-3p, hsa-miR-646, hsa-miR-4662a-3p, hsa-miR-6870-3p, hsa-miR-4752, hsa-miR-423-5p, hsa-miR-17-5p, hsa-miR-24-3p, hsa-miR-134-5p, hsa-miR-6881-3p, hsa-miR-3117-3p, hsa-miR-6769b-5p, hsa-miR-7160-5p,
hsa-miR-1273h-5p, hsa-miR-519b-3p, hsa-miR-30c-1-3p, hsa-miR-1277-5p, hsa-miR-4684-5p, hsa-miR-1260b, hsa-miR-4753-3p, hsa-miR-1976, hsa-miR-1229-3p, hsa-miR-548ar-5p, hsa-miR-6803-5p, hsa-miR-6875-3p, hsa-miR-4524a-5p, hsa-miR-877-5p, hsa-miR-4427, hsa-miR-5001-3p, hsa-miR-3929, hsa-miR-4323, hsa-miR-1199-3p, hsa-miR-4793-5p, hsa-miR-3190-5p, hsa-miR-199b-5p, hsa-miR-892b, hsa-miR-6828-5p, hsa-miR-1343-5p,
hsa-miR-5591-5p, hsa-miR-548l, hsa-miR-16-5p, hsa-miR-19a-5p, hsa-miR-4700-5p, hsa-miR-548o-5p, hsa-miR-513c-5p, hsa-let-7d-5p, hsa-miR-506-3p, hsa-miR-6826-5p, hsa-miR-4273, hsa-miR-4748, hsa-miR-651-5p, hsa-miR-4481, hsa-miR-135a-5p, hsa-miR-146a-5p, hsa-miR-5688, hsa-miR-6835-5p, hsa-miR-208a-5p, hsa-miR-4753-5p, hsa-miR-323b-5p, hsa-miR-891b, hsa-miR-7159-3p, hsa-miR-3939, hsa-miR-4706,
hsa-miR-4768-5p, hsa-miR-548b-5p, hsa-miR-5590-5p, hsa-miR-3176, hsa-miR-4295, hsa-miR-377-5p, hsa-miR-4691-3p, hsa-miR-103a-2-5p, hsa-miR-6838-5p, hsa-miR-1913, hsa-miR-1236-3p, hsa-miR-124-3p, hsa-miR-6868-3p, hsa-miR-4447, hsa-miR-6807-3p, hsa-miR-6721-5p, hsa-miR-1827, hsa-miR-4255, hsa-miR-195-3p, hsa-miR-3159, hsa-miR-130b-3p, hsa-miR-451a, hsa-miR-1266-3p, hsa-miR-6883-5p, hsa-miR-548av-5p,
hsa-miR-4791, hsa-miR-16-1-3p, hsa-miR-193a-5p, hsa-miR-588, hsa-miR-18b-5p, hsa-miR-6786-5p, hsa-miR-3675-3p, hsa-miR-6757-5p, hsa-miR-7110-3p, hsa-miR-30b-3p, hsa-miR-519c-3p, hsa-miR-6771-3p, hsa-let-7c-5p, hsa-miR-203a-3p, hsa-miR-3193, hsa-miR-6079, hsa-miR-875-5p, hsa-miR-142-3p, hsa-miR-574-5p, hsa-miR-122-5p, hsa-miR-34c-5p, hsa-miR-4719, hsa-miR-98-5p, hsa-miR-204-5p, hsa-miR-3194-3p,
hsa-miR-5003-5p, hsa-miR-1283, hsa-miR-125b-5p, hsa-miR-335-3p, hsa-miR-4467, hsa-miR-5586-5p, hsa-miR-509-3-5p, hsa-miR-4790-3p, hsa-miR-1910-3p, hsa-miR-449a, hsa-let-7g-5p, hsa-miR-6793-5p, hsa-miR-4312, hsa-miR-6817-5p, hsa-miR-27a-5p, hsa-miR-18a-3p, hsa-miR-3689d, hsa-miR-4659a-3p, hsa-miR-6785-5p, hsa-miR-320c, hsa-miR-484, hsa-miR-138-5p, hsa-miR-302a-5p, hsa-miR-520c-3p, hsa-miR-1233-5p,
hsa-miR-1279, hsa-miR-221-3p, hsa-miR-106a-5p, hsa-miR-218-5p, hsa-miR-3910, hsa-miR-5196-3p, hsa-miR-520h, hsa-miR-4524b-5p, hsa-miR-363-5p, hsa-miR-185-5p, hsa-miR-335-5p, hsa-miR-34a-3p, hsa-miR-4464, hsa-let-7b-5p, hsa-miR-423-3p, hsa-miR-5193, hsa-miR-3122, hsa-miR-4695-3p, hsa-miR-7109-5p, hsa-miR-28-5p, hsa-miR-6505-5p, hsa-miR-217-5p, hsa-miR-520e-3p, hsa-miR-6504-3p, hsa-miR-27b-3p,
hsa-miR-6734-3p, hsa-miR-4641, hsa-miR-6770-3p, hsa-miR-3116, hsa-miR-718, hsa-miR-92a-2-5p, hsa-miR-6844, hsa-miR-6833-3p, hsa-miR-373-3p, hsa-miR-4482-3p, hsa-miR-26a-5p, hsa-miR-374a-3p, hsa-miR-638, hsa-miR-6745, hsa-miR-889-5p, hsa-miR-361-5p, hsa-miR-5701, hsa-miR-548h-5p, hsa-miR-454-3p, hsa-miR-451b, hsa-miR-519a-3p, hsa-miR-6726-5p, hsa-miR-6830-3p, hsa-miR-665, hsa-miR-30a-5p,
hsa-miR-105-5p, hsa-miR-4762-5p, hsa-miR-3201, hsa-miR-1296-5p, hsa-miR-5197-5p, hsa-miR-455-3p, hsa-miR-3160-3p, hsa-miR-6867-5p, hsa-miR-34b-3p, hsa-miR-450b-5p, hsa-miR-4711-3p, hsa-miR-378a-5p, hsa-miR-6752-5p, hsa-miR-34a-5p, hsa-miR-19a-3p, hsa-miR-497-5p, hsa-miR-1207-5p, hsa-miR-4777-3p, hsa-miR-548ak, hsa-miR-6801-3p, hsa-miR-4662a-5p, hsa-miR-373-5p, hsa-miR-149-3p, hsa-miR-6515-3p, hsa-miR-6792-3p,
hsa-miR-296-5p, hsa-miR-548i, hsa-miR-374a-5p, hsa-miR-3913-5p, hsa-miR-4506, hsa-miR-6799-5p, hsa-miR-223-5p, hsa-miR-4667-5p, hsa-miR-3689b-3p, hsa-miR-6891-3p, hsa-miR-6748-3p, hsa-miR-3606-3p, hsa-miR-3163, hsa-miR-8063, hsa-miR-125a-5p, hsa-miR-6851-5p, hsa-miR-490-3p, hsa-miR-127-3p, hsa-miR-6873-3p, hsa-miR-4659b-5p, hsa-miR-6791-5p, hsa-miR-301b-5p, hsa-miR-3919, hsa-miR-6810-3p, hsa-miR-4263,
hsa-miR-654-5p, hsa-miR-34b-5p, hsa-miR-3157-5p, hsa-miR-324-3p, hsa-miR-744-5p, hsa-miR-374b-5p, hsa-miR-126-5p, hsa-miR-585-3p, hsa-miR-10a-5p, hsa-miR-615-3p, hsa-miR-147a, hsa-miR-6499-3p, hsa-miR-20a-3p, hsa-miR-4699-3p, hsa-miR-3646, hsa-miR-6749-3p, hsa-miR-4488, hsa-miR-193b-3p, hsa-miR-3065-5p, hsa-miR-887-5p, hsa-miR-6884-5p, hsa-miR-30c-5p, hsa-miR-3685, hsa-miR-3924, hsa-miR-6513-5p,
hsa-miR-485-3p, hsa-miR-155-5p, hsa-miR-617, hsa-miR-199a-5p, hsa-miR-331-3p, hsa-miR-107, hsa-miR-6090, hsa-miR-519e-5p, hsa-miR-148b-3p, hsa-miR-29a-3p, hsa-miR-4483, hsa-miR-592, hsa-miR-186-3p, hsa-miR-4649-5p, hsa-miR-3612, hsa-miR-6819-3p, hsa-miR-6827-5p, hsa-miR-4272, hsa-miR-4313, hsa-miR-3140-3p, hsa-miR-6871-3p, hsa-miR-4421, hsa-miR-5007-3p, hsa-miR-1180-3p, hsa-miR-3691-5p,
hsa-miR-4695-5p, hsa-miR-542-5p, hsa-miR-520d-5p, hsa-miR-3977, hsa-miR-3136-3p, hsa-miR-141-5p, hsa-miR-6514-3p, hsa-miR-6720-5p, hsa-miR-1200, hsa-miR-3689a-3p, hsa-miR-1268a, hsa-miR-6840-3p, hsa-miR-7-1-3p, hsa-miR-150-5p, hsa-miR-6847-5p, hsa-miR-27a-3p, hsa-miR-211-5p, hsa-miR-494-3p, hsa-miR-3941, hsa-miR-2467-3p, hsa-miR-520a-3p, hsa-miR-6825-5p, hsa-miR-7153-5p, hsa-miR-19b-1-5p, hsa-miR-520d-3p,
hsa-miR-328-3p, hsa-miR-1468-3p, hsa-miR-7152-5p, hsa-miR-153-3p, hsa-miR-4647, hsa-miR-6842-5p, hsa-miR-6887-5p, hsa-miR-4735-5p, hsa-miR-3148, hsa-miR-320a-3p, hsa-miR-6832-3p, hsa-miR-3127-5p, hsa-miR-4755-5p, hsa-miR-6884-3p, hsa-miR-6781-3p, hsa-miR-4734, hsa-miR-30b-5p, hsa-miR-520b-3p, hsa-miR-7151-3p, hsa-miR-140-5p, hsa-miR-130b-5p, hsa-miR-128-3p, hsa-miR-4705, hsa-miR-4433b-3p, hsa-miR-219b-5p,
hsa-miR-6743-5p, hsa-miR-92b-3p, hsa-miR-495-3p, hsa-miR-532-5p, hsa-miR-190a-5p, hsa-miR-6766-5p, hsa-miR-659-3p, hsa-miR-8056, hsa-miR-552-5p, hsa-miR-196a-5p, hsa-miR-4742-3p, hsa-miR-199a-3p, hsa-miR-4790-5p, hsa-miR-6880-5p, hsa-miR-6763-5p, hsa-miR-655-5p, hsa-miR-4768-3p, hsa-miR-892c-5p, hsa-miR-607, hsa-miR-6858-3p, hsa-miR-371a-5p, hsa-miR-143-3p, hsa-miR-1237-5p, hsa-miR-548ae-5p, hsa-miR-548d-3p,
hsa-miR-1305, hsa-miR-1321, hsa-miR-1247-5p, hsa-miR-920, hsa-miR-650, hsa-miR-8074, hsa-miR-5699-3p, hsa-miR-1294, hsa-miR-203b-3p, hsa-miR-4677-3p, hsa-miR-6877-3p, hsa-miR-5692c, hsa-miR-548d-5p, hsa-miR-5692a, hsa-miR-548bb-5p, hsa-miR-3938, hsa-miR-376c-3p, hsa-miR-526b-3p, hsa-miR-503-5p, hsa-miR-519d-3p, hsa-miR-424-3p, hsa-miR-483-3p, hsa-miR-383-5p, hsa-miR-6730-3p, hsa-miR-520g-3p,
hsa-miR-4270, hsa-miR-450a-1-3p, hsa-miR-6768-3p, hsa-miR-548as-5p, hsa-miR-4769-3p, hsa-miR-616-5p, hsa-miR-516b-3p, hsa-miR-3714, hsa-miR-516a-5p, hsa-miR-541-3p, hsa-miR-200b-3p, hsa-miR-548au-5p, hsa-miR-6512-3p, hsa-miR-5196-5p, hsa-miR-4793-3p, hsa-miR-599, hsa-miR-452-3p, hsa-miR-33b-5p, hsa-miR-324-5p, hsa-miR-759, hsa-miR-5089-3p, hsa-miR-9-3p, hsa-miR-491-5p, hsa-miR-369-5p, hsa-let-7e-5p,
hsa-miR-222-3p, hsa-miR-8054, hsa-miR-4438, hsa-miR-4632-3p, hsa-miR-32-3p, hsa-miR-630, hsa-miR-3150a-3p, hsa-miR-22-5p, hsa-miR-22-3p, hsa-miR-29b-3p, hsa-miR-26a-1-3p, hsa-miR-4756-5p, hsa-miR-548w, hsa-miR-129-5p, hsa-miR-362-3p, hsa-miR-26b-5p, hsa-miR-1-5p, hsa-miR-5691, hsa-miR-7-2-3p, hsa-miR-193a-3p, hsa-miR-495-5p, hsa-miR-23a-3p, hsa-miR-4300, hsa-miR-8485, hsa-miR-593-3p,
hsa-miR-4659b-3p, hsa-miR-181a-5p, hsa-miR-6852-5p, hsa-miR-106b-5p, hsa-miR-8089, hsa-miR-222-5p, hsa-miR-4676-3p, hsa-miR-20a-5p, hsa-miR-4763-3p, hsa-miR-101-5p, hsa-miR-4520-3p, hsa-miR-6885-5p, hsa-miR-196b-5p, hsa-miR-3175, hsa-miR-1323, hsa-miR-877-3p, hsa-miR-6516-5p, hsa-miR-4700-3p, hsa-miR-7-5p, hsa-miR-215-5p, hsa-miR-2115-5p, hsa-miR-568, hsa-miR-5692b, hsa-miR-574-3p, hsa-miR-548j-5p,
hsa-miR-548aq-5p, hsa-miR-6815-3p, hsa-miR-4418, hsa-miR-1915-5p, hsa-miR-15a-5p, hsa-miR-513a-3p, hsa-miR-433-3p, hsa-miR-3622b-5p, hsa-miR-5682, hsa-miR-6895-3p, hsa-miR-513c-3p, hsa-miR-7515, hsa-miR-548c-5p, hsa-miR-2682-3p, hsa-miR-30d-3p, hsa-miR-297, hsa-miR-671-5p, hsa-miR-4426, hsa-miR-4747-5p, hsa-miR-4697-5p, hsa-miR-486-5p, hsa-miR-939-5p, hsa-miR-6511a-5p, hsa-miR-548p, hsa-miR-3666,
hsa-miR-328-5p, hsa-miR-16-2-3p, hsa-miR-505-3p, hsa-miR-500a-3p, hsa-miR-548a-5p, hsa-miR-7855-5p, hsa-miR-6892-3p, hsa-miR-4326, hsa-miR-8083, hsa-miR-126-3p, hsa-miR-3184-5p, hsa-miR-4778-3p, hsa-miR-3194-5p, hsa-miR-320b, hsa-miR-487b-3p, hsa-miR-4680-3p, hsa-miR-524-5p, hsa-miR-4789-3p, hsa-miR-3660, hsa-miR-586, hsa-miR-129-2-3p, hsa-miR-4264, hsa-miR-146a-3p, hsa-miR-212-3p, hsa-miR-4292,
hsa-miR-21-5p, hsa-miR-539-5p, hsa-miR-582-3p, hsa-miR-3921, hsa-miR-448, hsa-miR-329-3p, hsa-miR-3154, hsa-miR-2116-5p, hsa-miR-516a-3p, hsa-miR-6748-5p, hsa-let-7a-5p, hsa-miR-155-3p, hsa-miR-7106-5p, hsa-miR-3916, hsa-miR-509-3p, hsa-miR-6134, hsa-miR-186-5p, hsa-miR-139-5p, hsa-miR-1268b, hsa-miR-6805-3p, hsa-miR-4759, hsa-miR-567, hsa-miR-6841-3p, hsa-miR-216b-5p, hsa-miR-552-3p,
hsa-miR-3667-3p, hsa-miR-133b, hsa-miR-6780a-5p, hsa-miR-3689c, hsa-miR-548k, hsa-miR-4729, hsa-miR-548ad-5p, hsa-miR-6739-3p, hsa-miR-4502, hsa-miR-7110-5p, hsa-miR-4739, hsa-miR-6756-5p, hsa-miR-3125, hsa-miR-371b-5p, hsa-miR-4284, hsa-miR-376c-5p, hsa-miR-4649-3p, hsa-miR-940, hsa-miR-206, hsa-miR-1247-3p, hsa-miR-4662b, hsa-miR-6845-3p, hsa-miR-6795-5p, hsa-miR-4688, hsa-miR-3121-3p,
hsa-miR-5090, hsa-miR-511-5p, hsa-miR-558, hsa-miR-184, hsa-miR-4728-5p, hsa-miR-192-5p, hsa-miR-3156-5p, hsa-miR-302c-3p, hsa-miR-152-3p, hsa-miR-559, hsa-miR-4653-5p, hsa-miR-5006-3p, hsa-miR-6779-5p, hsa-miR-33a-5p, hsa-miR-6817-3p, hsa-miR-6878-5p, hsa-miR-181d-5p, hsa-miR-3187-3p, hsa-miR-136-5p, hsa-miR-148a-3p, hsa-miR-424-5p, hsa-miR-6507-3p, hsa-miR-4510, hsa-miR-6765-5p, hsa-miR-6751-5p,
hsa-miR-449c-5p, hsa-miR-654-3p, hsa-miR-7847-3p, hsa-miR-6778-5p, hsa-miR-7114-5p, hsa-miR-145-5p, hsa-miR-548ap-5p, hsa-miR-3973, hsa-miR-622, hsa-miR-3662, hsa-miR-4487, hsa-miR-6738-3p, hsa-miR-942-3p, hsa-miR-137-3p, hsa-miR-4472, hsa-miR-30c-2-3p, hsa-miR-200a-3p, hsa-miR-942-5p, hsa-miR-5187-3p, hsa-miR-515-5p, hsa-miR-10b-5p, hsa-miR-192-3p, hsa-miR-302b-3p, hsa-miR-25-5p, hsa-miR-6740-5p,
hsa-miR-197-3p, hsa-miR-7155-3p, hsa-miR-3126-5p, hsa-miR-4698, hsa-miR-7156-5p, hsa-miR-326, hsa-miR-452-5p, hsa-miR-539-3p, hsa-miR-15b-5p, hsa-miR-216a-5p, hsa-miR-329-5p, hsa-miR-3169, hsa-miR-302d-3p, hsa-miR-205-5p, hsa-miR-4766-5p, hsa-miR-548am-5p, hsa-miR-4789-5p, hsa-miR-30e-5p, hsa-miR-5694, hsa-miR-6834-3p, hsa-miR-6859-5p, hsa-miR-1539, hsa-miR-9500, hsa-miR-1292-3p, hsa-miR-330-5p,
hsa-miR-101-3p, hsa-miR-4710, hsa-miR-514b-5p, hsa-miR-3671, hsa-miR-384, hsa-miR-133a-5p, hsa-miR-2861, hsa-miR-195-5p, hsa-miR-548au-3p, hsa-miR-7162-5p, hsa-miR-30e-3p, hsa-miR-330-3p, hsa-miR-760, hsa-miR-6728-3p, hsa-miR-378a-3p, hsa-miR-766-5p, hsa-miR-4315, hsa-miR-376b-5p, hsa-miR-4289, hsa-miR-6729-5p, hsa-miR-4659a-5p, hsa-miR-374b-3p, hsa-miR-570-3p, hsa-miR-214-5p, hsa-miR-4484,
hsa-miR-1293, hsa-miR-6788-5p, hsa-miR-486-3p, hsa-miR-3613-3p, hsa-miR-1248, hsa-miR-211-3p, hsa-miR-190a-3p, hsa-miR-92a-1-5p, hsa-miR-4745-5p, hsa-miR-4668-5p, hsa-miR-4257, hsa-miR-372-5p, hsa-miR-7159-5p, hsa-miR-6811-3p, hsa-miR-6818-5p, hsa-miR-301a-5p, hsa-miR-301a-3p, hsa-let-7f-5p, hsa-miR-132-3p, hsa-miR-548ab, hsa-miR-485-5p, hsa-miR-6072, hsa-miR-922, hsa-miR-130a-3p, hsa-miR-4727-3p,
hsa-miR-6086, hsa-miR-6814-5p, hsa-miR-5011-5p, hsa-miR-6759-5p, hsa-miR-205-3p, hsa-miR-4435, hsa-miR-151a-5p, hsa-miR-1298-5p, hsa-miR-4529-5p, hsa-miR-429, hsa-miR-888-3p, hsa-miR-504-5p, hsa-miR-5683, hsa-miR-512-5p, hsa-miR-3133, hsa-miR-2277-5p, hsa-miR-670-3p, hsa-miR-4480, hsa-miR-4677-5p, hsa-miR-6769a-5p, hsa-miR-1-3p, hsa-miR-148a-5p, hsa-miR-892c-3p, hsa-miR-2276-5p, hsa-miR-4441,
hsa-miR-6873-5p, hsa-miR-29c-3p, hsa-miR-623
